Organism: Homo sapiens
Source: miEAA, miRTarBase mature

microRNAs (6):
hsa-let-7b-5p, hsa-miR-1-3p, hsa-miR-124-3p, hsa-miR-155-5p, hsa-miR-25-3p, hsa-miR-744-5p

microRNA set: CHRAC1
